RNA accumulation: decreased (glucitol)
Saccharomyces cerevisiae S288C, Saccharomyces Genome Database phenotype annotations

Parent terms: is a RNA accumulation: decreased

Genes whose perturbation gives this phenotype (1):
- CDC37 (Hsp90 co-chaperone CDC37): reduction of function, classical genetics, 45% reduction in the expression of STL1 relative to control cells treated with 2M sorbitol PMID:17220467; reduction of function, classical genetics, 10% reduction in the expression of STL1 relative to control cells treated with 2M sorbitol PMID:17220467
